transposable element transposition: decreased (part 1 of 2)
Saccharomyces cerevisiae S288C, Saccharomyces Genome Database phenotype annotations

Integration of a transposable element  into new positions in the genome.

Genes whose perturbation gives this phenotype (382):
- NAT3 (peptide alpha-N-acetyltransferase complex B subunit NAT3): null, systematic mutation set, Ty1 retrotransposition PMID:12871900
- SPO22: null, systematic mutation set PMID:15837808
- BAS1: null, systematic mutation set PMID:15837808
- HOS2: null, classical genetics PMID:16415356
- UMP1: null, systematic mutation set, severe decrease in Ty1 mobility PMID:20498295; null, classical genetics, greater than 2-fold reduction in Ty1 cDNA PMID:22856544
- NAT4: null, classical genetics, less than 3% of that of wild-type strain PMID:22856544
- XRN1: null, systematic mutation set PMID:15837808; null, systematic mutation set, very severe decrease in Ty1 mobility PMID:20498295
- BUD6: null, systematic mutation set, Ty1 retrotransposition PMID:12871900
- APL5: null, systematic mutation set, Ty1 retrotransposition PMID:12871900
- SXM1: null, systematic mutation set, very severe decrease in Ty1 mobility PMID:20498295
- RPL1B: null, systematic mutation set, moderate decrease in Ty1 mobility PMID:20498295
- BUD30: null, systematic mutation set, Ty1 retrotransposition PMID:12871900
- SPT8: null, systematic mutation set, very severe decrease in Ty1 mobility PMID:20498295; null, classical genetics, greater than 2-fold reduction in Ty1 cDNA PMID:22856544
- HST1: null, classical genetics PMID:16415356
- RPL19A: null, classical genetics, greater than 2-fold reduction in Ty1 cDNA PMID:22856544
- SRP54: null, systematic mutation set, reduced ER translocation of GAG and Ty1 transposition PMID:24603646
- RPL15B: null, systematic mutation set, moderate decrease in Ty1 mobility PMID:20498295
- REF2: null, systematic mutation set, very severe decrease in Ty1 mobility PMID:20498295; null, classical genetics, greater than 2-fold reduction in Ty1 cDNA PMID:22856544
- SNT1: null, classical genetics, greater than 2-fold reduction in Ty1 cDNA PMID:22856544
- TEC1: null, classical genetics PMID:16415356
- KAP120: null, systematic mutation set PMID:15837808
- STB5: null, systematic mutation set, Ty1 retrotransposition PMID:12871900
- YNL226W: null, systematic mutation set, Ty1 retrotransposition PMID:12871900
- CDC50: null, systematic mutation set, severe decrease in Ty1 mobility PMID:20498295; null, classical genetics, greater than 2-fold reduction in Ty1 cDNA PMID:22856544
- RPS25A: null, systematic mutation set, severe decrease in Ty1 mobility PMID:20498295; null, classical genetics, greater than 2-fold reduction in Ty1 cDNA PMID:22856544
- TPM1: null, systematic mutation set, Ty1 retrotransposition PMID:12871900
- SPT20: null, systematic mutation set, severe decrease in Ty1 mobility PMID:20498295
- VPS25: null, systematic mutation set PMID:15837808
- TCM62: null, systematic mutation set PMID:15837808
- UBP13 (ubiquitin-specific protease UBP13): unspecified, classical genetics, Ty3 PMID:15579677
- SSN2: null, systematic mutation set, Ty1 retrotransposition PMID:12871900; null, systematic mutation set, severe decrease in Ty1 mobility PMID:20498295
- KAR2: null, systematic mutation set, reduced ER translocation of GAG and Ty1 transposition PMID:24603646
- SEC63: null, systematic mutation set, reduced ER translocation of GAG and Ty1 transposition PMID:24603646
- GUF1: null, systematic mutation set, very severe decrease in Ty1 mobility PMID:20498295
- FUR4: null, systematic mutation set PMID:15837808
- BUD22: null, classical genetics, fewer spontaneous Ty1 insertions, but pattern of insertion locations is wild-type PMID:20498295; null, systematic mutation set, moderate decrease in Ty1 mobility PMID:20498295
- YDL118W: null, systematic mutation set PMID:15837808
- ATP18 (F1F0 ATP synthase subunit i): null, systematic mutation set PMID:15837808
- ZIP1: null, systematic mutation set, moderate decrease in Ty1 mobility PMID:20498295
- STE4: null, systematic mutation set, severe decrease in Ty1 mobility PMID:20498295
- DOA4: null, systematic mutation set, Ty1 retrotransposition PMID:12871900; null, systematic mutation set, severe decrease in Ty1 mobility PMID:20498295
- GLO2: null, systematic mutation set, severe decrease in Ty1 mobility PMID:20498295
- SHM1: null, systematic mutation set, very severe decrease in Ty1 mobility PMID:20498295
- IES6: null, systematic mutation set PMID:15837808
- YOR292C: null, systematic mutation set, Ty1 retrotransposition PMID:12871900
- RPL20B: null, systematic mutation set, Ty1 retrotransposition PMID:12871900
- RSM25: null, systematic mutation set, moderate decrease in Ty1 mobility PMID:20498295
- MCK1: null, systematic mutation set, Ty1 retrotransposition PMID:12871900; null, systematic mutation set, moderate decrease in Ty1 mobility PMID:20498295
- NOP12: null, systematic mutation set, Ty1 retrotransposition PMID:12871900; null, systematic mutation set, moderate decrease in Ty1 mobility PMID:20498295
- IXR1: null, systematic mutation set, moderate decrease in Ty1 mobility PMID:20498295
- AMS1: unspecified, classical genetics, Ty3 PMID:15579677
- ECM13: null, systematic mutation set, severe decrease in Ty1 mobility PMID:20498295
- YKE2: null, systematic mutation set, severe decrease in Ty1 mobility PMID:20498295
- RIM20: null, systematic mutation set PMID:15837808
- REG1: unspecified, classical genetics, Ty3 PMID:15579677
- PUB1: null, systematic mutation set, severe decrease in Ty1 mobility PMID:20498295; null, systematic mutation set, reduced ER translocation of GAG and Ty1 transposition PMID:24603646
- KAP123: null, systematic mutation set, very severe decrease in Ty1 mobility PMID:20498295
- ASI1 (putative ubiquitin-protein ligase ASI1): null, systematic mutation set, moderate decrease in Ty1 mobility PMID:20498295
- ERG6: null, systematic mutation set, very severe decrease in Ty1 mobility PMID:20498295
- GTR1 (Rag GTPase GTR1): unspecified, classical genetics, Ty3 PMID:15579677
- RPL6A: null, systematic mutation set PMID:15837808; null, systematic mutation set, Ty1 retrotransposition PMID:12871900
- CSS3: null, systematic mutation set, Ty1 retrotransposition PMID:12871900
- SUB1: null, systematic mutation set, Ty1 retrotransposition PMID:12871900
- SNF8: null, systematic mutation set PMID:15837808
- TPK1: null, systematic mutation set, severe decrease in Ty1 mobility PMID:20498295
- DGR2: null, classical genetics, greater than 2-fold reduction in Ty1 cDNA PMID:22856544
- PDE2: null, systematic mutation set, moderate decrease in Ty1 mobility PMID:20498295
- RPA49: null, systematic mutation set, Ty1 retrotransposition PMID:12871900
- YGR064W: null, systematic mutation set, Ty1 retrotransposition PMID:12871900
- REI1: null, systematic mutation set, very severe decrease in Ty1 mobility PMID:20498295
- SQS1: null, systematic mutation set PMID:15837808
- RRP8: null, systematic mutation set, moderate decrease in Ty1 mobility PMID:20498295
- APQ12: null, systematic mutation set, moderate decrease in Ty1 mobility PMID:20498295
- YIL102C: null, systematic mutation set, severe decrease in Ty1 mobility PMID:20498295
- VPS28 (ESCRT-I subunit protein VPS28): null, systematic mutation set PMID:15837808
- FTR1: null, systematic mutation set PMID:15837808
- ATG34: null, systematic mutation set PMID:15837808
- KIC1: unspecified, classical genetics, Ty3 PMID:15579677
- NUP84: null, systematic mutation set, Ty1 retrotransposition PMID:12871900; null, systematic mutation set, moderate decrease in Ty1 mobility PMID:20498295
- DCC1: null, systematic mutation set, Ty1 retrotransposition PMID:12871900
- ATG17: null, systematic mutation set PMID:15837808; null, systematic mutation set, Ty1 retrotransposition PMID:12871900
- RPS10A (40S ribosomal protein eS10 RPS10A): null, systematic mutation set, Ty1 retrotransposition PMID:12871900; null, systematic mutation set, moderate decrease in Ty1 mobility PMID:20498295
- SPT2: null, systematic mutation set, Ty1 retrotransposition PMID:12871900
- BEM1: null, systematic mutation set, Ty1 retrotransposition PMID:12871900
- PAP2: null, systematic mutation set, moderate decrease in Ty1 mobility PMID:20498295
- OPI3: null, systematic mutation set, moderate decrease in Ty1 mobility PMID:20498295
- RRP6: null, systematic mutation set, moderate decrease in Ty1 mobility PMID:20498295
- HSP31: null, systematic mutation set, very severe decrease in Ty1 mobility PMID:20498295
- CDC39: unspecified, classical genetics, Ty3 PMID:15579677
- YML094C-A: null, systematic mutation set, very severe decrease in Ty1 mobility PMID:20498295
- YIL082W: reduction of function, classical genetics PMID:17442718
- NCL1: unspecified, classical genetics, Ty3 PMID:15579677; null, classical genetics, greater than 2-fold reduction in Ty1 cDNA PMID:22856544
- RPS9B (40S ribosomal protein uS4 RPS9B): null, systematic mutation set, very severe decrease in Ty1 mobility PMID:20498295
- RPL2B: null, systematic mutation set, severe decrease in Ty1 mobility PMID:20498295
- BUD25: null, systematic mutation set, mild decrease in Ty1 mobility PMID:20498295
- CBF1: null, systematic mutation set, severe decrease in Ty1 mobility PMID:20498295
- KSP1: unspecified, classical genetics, Ty3 PMID:15579677
- SIW14: null, systematic mutation set, severe decrease in Ty1 mobility PMID:20498295
- YDL124W: null, classical genetics, greater than 2-fold reduction in Ty1 cDNA PMID:22856544
- VAM7: null, systematic mutation set PMID:15837808
- AGE1: null, systematic mutation set, moderate decrease in Ty1 mobility PMID:20498295
- MNT4: null, systematic mutation set PMID:15837808
- LEO1: unspecified, classical genetics, Ty3 PMID:15579677
- LOS1: null, classical genetics, greater than 2-fold reduction in Ty1 cDNA PMID:22856544
- YPL205C: null, systematic mutation set, moderate decrease in Ty1 mobility PMID:20498295
- STO1: null, systematic mutation set, Ty1 retrotransposition PMID:12871900
- HSL1: unspecified, classical genetics, Ty3 PMID:15579677
- SWA2: null, systematic mutation set, Ty1 retrotransposition PMID:12871900
- HDA3: null, systematic mutation set, severe decrease in Ty1 mobility PMID:20498295
- CLC1: null, systematic mutation set PMID:15837808; null, systematic mutation set, severe decrease in Ty1 mobility PMID:20498295
- PKR1: null, systematic mutation set PMID:15837808
- GLO4: null, systematic mutation set, severe decrease in Ty1 mobility PMID:20498295
- PEP7 (phosphatidylinositol-3-phosphate binding protein): null, systematic mutation set PMID:15837808
- GON7: null, systematic mutation set, very severe decrease in Ty1 mobility PMID:20498295
- RPL16B: null, systematic mutation set, Ty1 retrotransposition PMID:12871900
- CYK3 (Cyk3p): null, systematic mutation set, Ty1 retrotransposition PMID:12871900
- RPL14A: null, systematic mutation set, Ty1 retrotransposition PMID:12871900
- YPL150W: unspecified, classical genetics, Ty3 PMID:15579677
- YNL228W: null, systematic mutation set, Ty1 retrotransposition PMID:12871900; null, systematic mutation set, severe decrease in Ty1 mobility PMID:20498295
- YMR052C-A: null, systematic mutation set, very severe decrease in Ty1 mobility PMID:20498295
- CTK2: null, systematic mutation set PMID:15837808
- YGR109W-A: reduction of function, classical genetics PMID:17442718
- SWI3: null, systematic mutation set, severe decrease in Ty1 mobility PMID:20498295; null, classical genetics, greater than 2-fold reduction in Ty1 cDNA PMID:22856544
- HAC1: null, systematic mutation set, Ty1 retrotransposition PMID:12871900
- YHR130C: null, systematic mutation set, moderate decrease in Ty1 mobility PMID:20498295
- VPS16: null, systematic mutation set, severe decrease in Ty1 mobility PMID:20498295
- DBP3: null, systematic mutation set PMID:15837808; null, systematic mutation set, Ty1 retrotransposition PMID:12871900
- VPH1: null, systematic mutation set PMID:15837808; null, systematic mutation set, Ty1 retrotransposition PMID:12871900
- VPS20: null, systematic mutation set PMID:15837808
- YML009C-A: null, systematic mutation set, Ty1 retrotransposition PMID:12871900
- ASM4: null, systematic mutation set PMID:15837808
- SSZ1: null, systematic mutation set, moderate decrease in Ty1 mobility PMID:20498295
- DDE1 (Dde1p): unspecified, classical genetics, Ty3 PMID:15579677
- SSE1: null, systematic mutation set, Ty1 retrotransposition PMID:12871900; null, classical genetics, greater than 2-fold reduction in Ty1 cDNA PMID:22856544
- SLM6: null, systematic mutation set, very severe decrease in Ty1 mobility PMID:20498295
- ASC1: null, systematic mutation set PMID:15837808
- RPL40A: null, systematic mutation set, severe decrease in Ty1 mobility PMID:20498295
- SIT4: null, systematic mutation set, severe decrease in Ty1 mobility PMID:20498295
- RPL39: null, systematic mutation set, very severe decrease in Ty1 mobility PMID:20498295
- RAD52: null, systematic mutation set, Ty1 retrotransposition PMID:12871900
- CTH1: null, classical genetics, greater than 2-fold reduction in Ty1 cDNA PMID:22856544
- SWM2: null, systematic mutation set, mild decrease in Ty1 mobility PMID:20498295
- RPS19B: null, systematic mutation set, moderate decrease in Ty1 mobility PMID:20498295; null, classical genetics, greater than 2-fold reduction in Ty1 cDNA PMID:22856544
- RPS30A: null, classical genetics, greater than 2-fold reduction in Ty1 cDNA PMID:22856544
- DEG1: null, systematic mutation set PMID:15837808
- NMD2: null, systematic mutation set, severe decrease in Ty1 mobility PMID:20498295
- STE50: null, systematic mutation set, severe decrease in Ty1 mobility PMID:20498295
- PIM1: null, systematic mutation set, severe decrease in Ty1 mobility PMID:20498295
- RPL41B: null, systematic mutation set, severe decrease in Ty1 mobility PMID:20498295
- DCV1 (Dcv1p): null, systematic mutation set PMID:15837808
- VMA6: null, systematic mutation set, moderate decrease in Ty1 mobility PMID:20498295
- MIG3: null, systematic mutation set, moderate decrease in Ty1 mobility PMID:20498295
- CPR7: null, systematic mutation set PMID:15837808; null, systematic mutation set, Ty1 retrotransposition PMID:12871900; null, systematic mutation set, severe decrease in Ty1 mobility PMID:20498295
- SNF2: null, systematic mutation set, very severe decrease in Ty1 mobility PMID:20498295
- UBX2: null, systematic mutation set, moderate decrease in Ty1 mobility PMID:20498295
- VBA2: unspecified, classical genetics, Ty3 PMID:15579677
- BUB1: null, systematic mutation set PMID:15837808
- SNU66: null, systematic mutation set, severe decrease in Ty1 mobility PMID:20498295
- SND3: null, systematic mutation set, very severe decrease in Ty1 mobility PMID:20498295
- SLA2: null, systematic mutation set, severe decrease in Ty1 mobility PMID:20498295
- MOT2: null, systematic mutation set, very severe decrease in Ty1 mobility PMID:20498295
- YBR284W: unspecified, classical genetics, Ty3 PMID:15579677
- SPT3: null, classical genetics PMID:16415356; null, systematic mutation set, very severe decrease in Ty1 mobility PMID:20498295; null, homozygous diploid PMID:22021441; 2 more
- PGD1: null, systematic mutation set, very severe decrease in Ty1 mobility PMID:20498295
- THP2 (Thp2p): null, systematic mutation set, Ty1 retrotransposition PMID:12871900
- MRT4: null, classical genetics, greater than 2-fold reduction in Ty1 cDNA PMID:22856544
- RPN4: null, systematic mutation set, very severe decrease in Ty1 mobility PMID:20498295
- CHP1: unspecified, classical genetics, Ty3 PMID:15579677; null, systematic mutation set PMID:15837808
- HSX1 (tRNA-Arg): null, homozygous diploid PMID:22021441
- ARV1: null, systematic mutation set PMID:15837808
- CIS3: null, systematic mutation set, severe decrease in Ty1 mobility PMID:20498295
- SNF7: null, systematic mutation set PMID:15837808
- TGS1: null, systematic mutation set, moderate decrease in Ty1 mobility PMID:20498295
- ARP5: null, systematic mutation set PMID:15837808; null, systematic mutation set, severe decrease in Ty1 mobility PMID:20498295
- SPT4 (transcription elongation factor SPT4): null, systematic mutation set, Ty1 retrotransposition PMID:12871900; null, systematic mutation set, severe decrease in Ty1 mobility PMID:20498295
- KGD1: null, classical genetics, greater than 2-fold reduction in Ty1 cDNA PMID:22856544
- CUZ1: null, systematic mutation set, moderate decrease in Ty1 mobility PMID:20498295
- RUB1: null, systematic mutation set PMID:15837808
- PUF6: null, systematic mutation set, Ty1 retrotransposition PMID:12871900; null, classical genetics, retrotransposition reduced greater than 10-fold; Ty1 cDNA levels 18% that of wild-type PMID:22856544
- NAT1: null, systematic mutation set, Ty1 retrotransposition PMID:12871900
- SEC61: null, systematic mutation set, reduced ER translocation of GAG and Ty1 transposition PMID:24603646
- SPF1: null, classical genetics, greater than 2-fold reduction in Ty1 cDNA PMID:22856544
- IES3: null, systematic mutation set, Ty1 retrotransposition PMID:12871900
- HMO1: null, systematic mutation set, very severe decrease in Ty1 mobility PMID:20498295; null, classical genetics, greater than 2-fold reduction in Ty1 cDNA PMID:22856544
- SSY1: unspecified, classical genetics, Ty3 PMID:15579677
- SSN3: null, systematic mutation set PMID:15837808; null, systematic mutation set, severe decrease in Ty1 mobility PMID:20498295
- SNF5: null, classical genetics, greater than 2-fold reduction in Ty1 cDNA PMID:22856544
- MET5: unspecified, classical genetics, Ty3 PMID:15579677
- VMA8: null, systematic mutation set, severe decrease in Ty1 mobility PMID:20498295
- BRP1: null, systematic mutation set, very severe decrease in Ty1 mobility PMID:20498295
